# Signal Transduction By L1 R-HSA-445144

Organism: Homo sapiens
Source: Enrichr library Reactome 2022
Set type: genes taking part in a curated pathway
Resource: https://reactome.org/download-data

Genes (20):
- CSNK2B (casein kinase 2 beta)
- NRP1 (neuropilin 1)
- ITGB1 (integrin subunit beta 1)
- ITGA2B (integrin subunit alpha 2b)
- PKN1 (protein kinase N1)
- ITGB3 (integrin subunit beta 3)
- MAPK3 (mitogen-activated protein kinase 3)
- FGFR1 (fibroblast growth factor receptor 1)
- ITGA5 (integrin subunit alpha 5)
- ITGA9 (integrin subunit alpha 9)
- MAPK1 (mitogen-activated protein kinase 1)
- NCAM1 (neural cell adhesion molecule 1)
- L1CAM (L1 cell adhesion molecule)
- VAV2 (vav guanine nucleotide exchange factor 2)
- EGFR (epidermal growth factor receptor)
- MAP2K2 (mitogen-activated protein kinase kinase 2)
- MAP2K1 (mitogen-activated protein kinase kinase 1)
- CSNK2A2 (casein kinase 2 alpha 2)
- ITGAV (integrin subunit alpha V)
- RNASE1 (ribonuclease A family member 1, pancreatic)
